GO term: adenylyltransferase activity
Species: Aspergillus nidulans FGSC A4
Database: Gene Ontology annotations
Description: Catalysis of the transfer of an adenylyl group to an acceptor.
Identifier: GO:0070566
Parent terms: is a nucleotidyltransferase activity
Child terms with annotated genes: nicotinamide-nucleotide adenylyltransferase activity (2); ATP:ADP adenylyltransferase activity (2); FMN adenylyltransferase activity (1); nicotinate-nucleotide adenylyltransferase activity (1); pantetheine-phosphate adenylyltransferase activity (6); sulfate adenylyltransferase activity (2); ATP:3'-cytidine-cytidine-tRNA adenylyltransferase activity (1); molybdopterin adenylyltransferase activity (2); molybdopterin-synthase adenylyltransferase activity (1); AMPylase activity (1); poly(A) RNA polymerase activity (4)
Aspect: molecular function
Evidence codes: IEA electronic annotation

Genes annotated directly (1):
- uba4: enables, IEA

Further genes annotated to more specific terms (20):
ANIA_00591 ANIA_00874 ANIA_01498 ANIA_01694 ANIA_01745 ANIA_02473 ANIA_03442 ANIA_03778 ANIA_04439 ANIA_05110 ANIA_05694 ANIA_05855 ANIA_07748 ANIA_07754 ANIA_08443 ANIA_09038 ANIA_10196 ANIA_10924 ANIA_11033 sC
